DNA strand displacement
Candida albicans SC5314, Gene Ontology annotations

The rejection of the broken 3' single-strand DNA molecule that formed heteroduplex DNA with its complement in an intact duplex DNA. The Watson-Crick base pairing in the original duplex is restored. The rejected 3' single-strand DNA molecule reanneals with its original complement to reform two intact duplex molecules.

Identifier: GO:0000732
Synonyms: strand displacement
Parent terms: is a DNA metabolic process; part of DNA recombination
Child terms with annotated genes: meiotic strand displacement (1)
Aspect: biological process
Evidence codes: IEA electronic annotation

Genes annotated directly (1):
- MPH1 (3'-5' DNA helicase): acts upstream of or within, IEA
